GO term: regulation of skeletal muscle tissue regeneration
Species: Rattus norvegicus
Database: Gene Ontology annotations
Description: Any process that modulates the frequency, rate or extent of skeletal muscle.
Identifier: GO:0043416
Parent terms: is a regulation of response to external stimulus; is a regulation of developmental growth; is a regulation of multicellular organismal development
Regulates: regulates skeletal muscle tissue regeneration
Child terms with annotated genes: regulation of satellite cell activation involved in skeletal muscle regeneration (3); positive regulation of skeletal muscle tissue regeneration (13); negative regulation of skeletal muscle tissue regeneration (2)
Aspect: biological process
Evidence codes: IMP mutant phenotype; ISO sequence orthology

Genes annotated directly (2):
- P2rx5 (purinergic receptor P2X 5): involved in, IMP PMID:12135987
- Spaar (small regulatory polypeptide of amino acid response): involved in, ISO

Further genes annotated to more specific terms (16):
Abhd17a Capn3 Cd36 Cd36l1 Gjd4 Hopx Igf1 LOC134486712 Mapk1 Mir675 Myod1 Myoz1 Ppard Sox15 Stx11 Tgfbr2
